GO term: paranode region of axon
Species: Canis lupus familiaris
Database: Gene Ontology annotations
Description: An axon part that is located adjacent to the nodes of Ranvier and surrounded by lateral loop portions of myelin sheath.
Identifier: GO:0033270
Synonyms: paranode
Parent terms: is a cellular anatomical structure; part of main axon
Aspect: cellular component
Evidence codes: IBA biological aspect of ancestor; IEA electronic annotation

Genes annotated directly (2):
- ERMN (ermin): is active in, IBA | located in, IEA
- KCNA1 (potassium voltage-gated channel subfamily A member 1): is active in, IBA | located in, IEA
